# peptidyl-tRNA hydrolase activity

Organism: Xenopus laevis
Source: Gene Ontology annotations
Aspect: molecular function
Evidence codes: IEA electronic annotation

Catalysis of the reaction: an N-acyl-L-alpha-aminoacyl-tRNA + H2O = an N-acyl-L-amino acid + a tRNA + H+.

Genes annotated directly: enables, IEA (4):
- ptrh2.L (peptidyl-tRNA hydrolase 2 L homeolog)
- ptrhd1.L (peptidyl-tRNA hydrolase domain containing 1 L homeolog)
- mrpl58.L (mitochondrial ribosomal protein L58 L homeolog)
- mrpl58.S (imitochondrial ribosomal protein L58 S homeolog)

Identifier: GO:0004045
Synonyms: aminoacyl-tRNA hydrolase reaction
Parent terms: is a carboxylic ester hydrolase activity; is a catalytic activity, acting on a tRNA
